microRNA set: MS4A4A
Species: Homo sapiens
Database: miEAA, NPInter mature

microRNAs (14):
hsa-miR-516b-3p, hsa-miR-27b-3p, hsa-miR-599, hsa-miR-663b, hsa-miR-1267, hsa-miR-597-5p, hsa-miR-1179, hsa-miR-581, hsa-miR-4310, hsa-miR-4254, hsa-miR-1299, hsa-miR-27a-3p, hsa-miR-592, hsa-miR-4316
